Asymmetric Septal Hypertrophy
Homo sapiens, Harmonizome dataset DisGeNET Gene-Disease Associations

Hypertrophic cardiomyopathy with an asymmetrical pattern of hypertrophy, with a predilection for the interventricular septum and myocyte disarray. (Human Phenotype Ontology, HP_0001670)

Link: https://www.disgenet.org/browser/0/1/0/C0205700
Set type: disease
Association: gene-disease associations curated from genetic association studies
Measurement: genetic association by data aggregation from genome-wide association and other genetic association studies

Genes (31):
ADRA2A BDNF CAV3 CD36 CIDEC EPCAM GNAI1 GNS GSTP1 HGSNAT HMGB1 IL37 MTOR MYBPC3 MYD88 MYH6 MYH7 MYL2 MYLK2 NAGLU NLRC4 NOXO1 NTRK2 PNPLA3 PPARD
PRKAG2 RASSF1 SGSH TACSTD2 TLR4 UBD
